Norovirus Hu/GII.4/GZ2010-L26/Guangzhou/CHN/2010 major viral capsid protein (gene: VP1)
Homo sapiens, Enrichr library Virus-Host PPI P-HIPSTer 2020

Set type: human proteins that interact, or are predicted to interact, with a virus or viral protein
Resource: http://phipster.org/

Genes (56):
RELA TRIB3 STAT1 KIR3DS1 ITGA4 CTNNB1 AP2A1 ARHGEF4 BRCA1 ENO1 YWHAH YWHAZ EZR CDK2 IGSF8 YWHAB TERF1 MSN GRK2 GRB2 SFN UBC SUMO2 EGFR FN1
APP YWHAG TRIM21 ATM PSMB9 YWHAE ERBB3 YWHAQ PSMB6 TERF2 LILRB1 SQSTM1 STAT3 UBD TARS1 SUMO1 HSPA5 CSNK2A1 B2M NFKB1 PIK3R1 THBS1 ERBB2 NPM1 LILRB2
SRC LGALS1 HLA-A CD8A EP300 VCAM1
